Phenotype: Reduced hepatic glycogen phosphorylase activity
Species: Homo sapiens
Database: Human Phenotype Ontology gene annotations
Description: Activity or concentration of glycogen phosphorylase L in the liver below the lower limit of normal.
Identifier: HP:6000979
Parent terms: is a Abnormal liver enzyme activity or concentration

Genes with this phenotype in their diseases (1):
- PYGL (glycogen phosphorylase L): glycogen storage disease VI (OMIM:232700)

Genes in whose patients this phenotype was looked for and not seen (1):
- GYS1 (glycogen synthase 1): glycogen storage disease due to muscle and heart glycogen synthase deficiency (OMIM:611556, 0/1)
